Set: ap-1 adaptor complex
Species: Homo sapiens
Database: Harmonizome dataset GO Cellular Component Annotations 2015
Description: A heterotetrameric AP-type membrane coat adaptor complex that consists of beta1, gamma, mu1 and sigma1 subunits and links clathrin to the membrane surface of a vesicle; vesicles with AP-1-containing coats are normally found primarily in the trans-Golgi network. In at least humans, the AP-1 complex can be heterogeneric due to the existence of multiple subunit isoforms encoded by different genes (gamma1 and gamma2, mu1A and mu1B, and sigma1A, sigma1B and sigma1C). (Gene Ontology, GO_0030121)
Link: http://amigo.geneontology.org/amigo/term/GO:0030121
Set type: cellular component

Genes (5):
AFTPH, AP1G2, AP1S1, LDLRAP1, SYNRG
